SON (SON DNA and RNA binding protein)
Homo sapiens, TransmiR v3, ChIP-seq

Level 1: binding at a predicted promoter (1):
hsa-mir-12136
